Organism: Homo sapiens
Source: Harmonizome dataset HMDB Metabolites of Enzymes
Set type: metabolite
Association: protein-metabolite associations by manual literature curation
Measurement: association by literature curation

Genes (42):
PLA2G5 ATP10A PLA2G2D PLD2 SELENOI PEMT NAPEPLD PEBP4 PLA2G4B ATP11B PLSCR2 ATP8B1 PLD4 PLSCR3 ATP11A CEPT1 PLA2G4A PEBP1 PLSCR5 ATP10D PISD PLD1 PLD3 PLSCR4 PLA2G2F
ATP8A2 ATP8B3 PLA2G2E PLA2G10 PLSCR1 PLA2G12B PLA2G6 ATP11C ATP8A1 ATP8B4 PLA2G3 ATP10B ATP9A ABHD4 PLA2G1B ATP8B2 PLTP

Gene list: PE(18:3(9Z,12Z,15Z)/18:3(9Z,12Z,15Z))
Link: http://www.hmdb.ca/metabolites/HMDB09161
